ZNF614 (zinc finger protein 614)
Homo sapiens, ChEA3, ARCHS4 co-expression library

Content: the 300 genes whose expression follows the factor's most closely across public RNA-seq samples

Co-expressed genes (300):
OR2T4, ZNF649, KLK2, TLE5, SSX19P, ZFP42, EIF4E, NUCB1, MINK1, NANOG, LRP10, BDP1P, TPM3P9, TRGV9, AR, ANXA11, GNAI2, GNB2, IDH1, RAB5C, MSH2, PRKACA, CAPNS1, ARMC8P1, CXADR,
PPP1R9B, SRP9, SIM2, ACADVL, TMEM259, SINHCAF, GRINA, CRIPTO, CHMP4B, SDF4, RAET1M, LMF2, SLC38A10, MGAT4B, MAP7D1, ZNF761, ADAM21P1, MVP, PNPLA6, G3BP1, CENPB, EHBP1L1, PPP1R12C, TLN1, L1TD1,
INF2, CIC, SRSF3, TNFRSF1A, LAMP1, TAOK2, MRPL42, ZNF850, ZNF480, AMD1, WDTC1, ATP6V0C, DNM2, SBNO2, MORF4L1, PITPNM1, DNAJC5, AK4, ECD, SKIL, TFE3, SH3BP5L, DNAJB2, PTPA, EFHD2,
ZNF93, C13orf42, ABHD17A, NKX3-1, FLII, CLCN7, MYH9, ZNF195, SBF1, ARHGDIA, ZYX, PRKCSH, OR4A9P, ZNF585A, ADAM15, ZNF121, PPP6R1, RO60, RAB1B, SLC16A1, INPPL1, BAG6, PIP5K1C, TMEM170A, LASP1,
LARP4, BCLAF1, NFE2L1, NR6A1, PHC2, ZNF426, GIPC1, CD151, RXRA, PLXNB2, ZNF814, PSMA3, BAG4, ITPK1, ACTN4, DGKZ, CTDNEP1, ABHD12B, OGFR, WNK3, MAPKAPK2, AKT1, KLHL7, MAP2K2, SKA1,
DVL1, SMARCAD1, TRIM8, GNAI3, INTS1, PXN, ZNF615, HELLS, APH1A, CAPN1, N4BP2, FGF13, EML3, NAA15, SET, MOGS, NIBAN2, ZNF826P, CLTB, SUN2, ZNF43, FBRS, TIMP2, TAGLN2, MXD4,
NBL1, NODAL, MYO1C, MSH6, ZNF100, STAT6, SSBP4, RBM7, RSPRY1, CYBA, PKN1, CCNC, GNB1, DNAJA2, HPCAL1, RRAS, ZNF207, HDAC2, CUEDC1, ARF3, SALL4, WDR12, TERF1, TET1, SNRNP70,
CAPN2, ANAPC2, ZNF626, MYO9B, SRSF10, CCDC90B, ZMIZ2, TYK2, ZNF865, DCPH1, TFAM, NELFB, TRAF7, OAZ1, TBL1XR1, ZFAND3, CLPTM1, ARAP1, CLSTN1, BZW1, ZNHIT3, RANBP17, NAE1, ZBTB7B, CSNK1G2,
CAPZB, ZNF738, RAB11B, PLEKHM2, ATN1, ENAH, MLLT1, UBE2N, CHPF2, SIRPA, CDC42BPB, FNBP1L, ZNF146, CSE1L, HNRNPUL2-BSCL2, DCAF13, MTCO1P30, WBP2, TLK1, MAPK1IP1L, ZNF432, PPAT, DCAF16, RNF2, ZNF597,
NFIC, CHEK1, ZIK1, LRRC40, ZNF486, SH3GLB2, FAM120A, TIGD1, PLP2, GRN, LDHB, OLA1P3, ISY1-RAB43, HSP90AB1, ZNF675, FURIN, LSM12, TGFB1, CD81, LENG8, GNA11, RAN, ZBTB4, PAFAH1B2, SRSF7,
BTF3L4, PRAC1, CBX5, ZNF708, MTPAP, ARRDC3, UBE2V2, PIEZO1, TCERG1, ARPC1B, ADD1, EPM2AIP1, TSPAN4, ABR, ZNF519, ZNF124, U2AF2, NHERF2, SCAF1, PSMD12, SC5D, TMX1, ECE1, GINS1, SZRD1,
ATXN7L3, CRIPTO3, RPS6KA4, NUP43, TMEM184B, ACTN1, PDHB, SLC2A4RG, MRPL39, NPAT, STK40, ZNF644, ZNF253, SCRIB, MAD2L1, NUP35, SH3BP1, HNRNPUL2, CNOT7, CYB5R3, ZNF99, RRP15, SLC16A3, DCP2, TMTC3
